Organism: Homo sapiens
Source: ChEA3 tissue library, breast
Content: genes co-expressed with the factor in samples of this tissue

Co-expressed genes (300):
ZNF322 RLF PDIK1L HNRNPLL ZNF654 USP38 WAPL ZNF845 STAG1 ZBTB33 SP3 RBM27 ZUP1 ZNF227 LRIF1 ZNF510 FANCM GPBP1 SIRT1 SMARCA5 KLHL28 C3orf38 TOPBP1 BLTP3B ZNF627
GDI2 ZBTB6 TMEM184C DNAAF2 RNGTT ANKRD18EP PARG ASNSD1 SOCS4 ARL5B NUP153 RMP64 MIB1 PPP4R2 PHF3 MAP3K2 CCNT1 MATR3 ZBTB1 ZBTB41 ZNF443 MSH2 XRN2 ZNF12 ZFP1
RANBP2 MIER3 AGGF1 OXR1 ZNF146 TADA1 CREB1 ZNF280C MMADHC OSBPL11 MSH6 LTN1 PMS2 GSKIP MAP4K3 FUBP1 ASTE1 CEBPZ TAF1B HLTF XRCC5 SPAST GMCL1 TOP2B CNOT8
ZNF644 PTBP3 ZNF484 ERCC6L2 PDS5A BAG5 PPP1R2 GTF2A1 NUP54 CAND1 HSPA14 EIF2A PANK3 FBXO34 SCAF8 ZNF14 ICE1 SNX4 NIF3L1 DHX9 CRNKL1 ZDHHC20 RPE HECTD1 ABHD17B
SENP1 ATF1 RLIM FBXW11 SPOPL NUP58 VBP1 ZNF625-ZNF20 SPTY2D1 PRKCI ZNF420 PPAT USP37 RBAK PSMD10 NOL10 SAMTOR ZBED8 DNA2 RBM12 ACAP2 GNA13 GMPS LRRC40 PAPOLA
ASB7 TLCD4-RWDD3 ANKIB1 R3HCC1L ZNF148 RAD54B HBS1L ARL6IP1 CTDSPL2 CDC40 ZNF138 CUL3 ZNF254 IPMK POC5 YES1 RNF139 CCDC117 IDE RC3H2 HELQ RAD17 PIK3R4 PHF6 EXOC6
MSL2 EIF2AK3 ZMYM1 LRPPRC NEDD1 UBE4A AASDH ZZZ3 ZFR MAP3K7 ZNF410 ATF2 TAF7 AZIN1 USPL1 CD2AP ZNF260 AP5M1 SGMS1 ORC3 ASF1A SELENOI CEP192 ZFP62 PRIM1
ZNF614 MAN1A2 WDR47 RPRD1A RANBP9 BCLAF1 DHX40 NUDT21 MED21 PPIL4 KLHL11 EIF3E SP4 STARD7 NBN HNRNPR AQR SRBD1 C2orf69 PI4K2B OTUD6B CHUK CBLL1 ZNF572 ZNF286A
PPM1B SCYL2 CCDC121 TSN LARP4 CPSF3 FIGNL1 DDX50 G2E3 MTNAP1 AFTPH SUV39H2 CSNK1G3 TXNDC16 TTK ORC5 ALKBH1 VTA1 LIN54 MASTL DBF4 EIF5 AP1AR STYX FANCB
ZMYM4 NKRF METTL18 ZNF670 VIPAS39 OBI1 CUL5 TFAM WDHD1 ACBD5 CEP120 STAM2 ZBED8L C21orf91 PRELID3B TRUB1 VCPKMT EIF2S1 SMAD5 NUP160 DDX6 TBK1 BRCA2 DCUN1D1 ARFIP1
MAP10 SHLD2 LMBR1 ATP11C SNX14 ATMIN GTF3C4 GRPEL2 MTMR6 THUMPD3 ATAD2B PTPN4 SIX4 MARCHF7 MTFR1 CMTR2 BLOC1S5-TXNDC5 PPP2R5C AL022067.1 ZBTB24 DNAJC13 FAM20B ZFP69B SMARCAD1 NANP
LYSMD3 GOLGA5 STRN SCAMP1 CKAP2 TRAPPC8 RAP2A PSMC6 CUL2 TAF9B ARMC1 SETD3 ARHGAP12 RAB10 UBR3 GTF2E1 FAM220A ETAA1 DCP2 MNAT1 COIL POLA1 RINT1 SSR1 XPO1

Transcription factor: ZNF184 (zinc finger protein 184)
